# Dengue virus 2 membrane glycoprotein M (gene: flavivirus polyprotein)

Organism: Homo sapiens
Source: Enrichr library Virus-Host PPI P-HIPSTer 2020
Set type: human proteins that interact, or are predicted to interact, with a virus or viral protein
Resource: http://phipster.org/

Genes (22):
STX3, STAT2, BAIAP2, CTNNB1, RAD23B, ACTB, PKN2, TLN1, UBC, FN1, STAT1, EP300, STX4, GRB2, ACTA1, APP, ZSCAN10, SRC, HSPA5, STAT3, NPM1, HSPA8
